# geleophysic dysplasia 3

Organism: Mus musculus
Source: Alliance of Genome Resources disease annotations
Evidence codes: IEA electronic annotation

A geleophysic dysplasia that has material basis in heterozygous mutation in the LTBP3 gene on chromosome 11q13.1.

Associated genes (1):
- Ltbp3 (latent transforming growth factor beta binding protein 3): implicated via orthology, IEA based on LTBP3 (Hsa)

Identifier: DOID:0111727
Synonyms: GPHYSD3
Parent terms: is a autosomal dominant disease; is a geleophysic dysplasia
